Organism: Schizosaccharomyces pombe
Source: Gene Ontology annotations
Aspect: biological process
Evidence codes: IEA electronic annotation

Genes annotated directly (1):
- tsc2 (Rheb GAP, tuberin Tsc2): involved in, IEA

Further genes annotated to more specific terms (34):
byr4, cdc16, cdc2, clp1, csc1, csc2, csc3, csc4, dma1, dnt1, etd1, fin1, gap1, gea1, hhp1, hhp2, paa1, pab1, par1, par2, plo1, ppa2, ppa3, ppb1, rga5,
sec71, sec72, sec73, sec74, sid4, spo7, SPOM_SPCC297.05, syt22, ypa2

GO term: regulation of small GTPase mediated signal transduction
Any process that modulates the frequency, rate or extent of small GTPase mediated signal transduction.
Identifier: GO:0051056
Synonyms: regulation of small GTPase-mediated signal transduction
Parent terms: is a regulation of intracellular signal transduction
Regulates: regulates small GTPase-mediated signal transduction
Child terms with annotated genes: regulation of septation initiation signaling (24); regulation of ARF protein signal transduction (7); regulation of Rab protein signal transduction (1); regulation of Rho protein signal transduction (1); regulation of Ras protein signal transduction (1); positive regulation of small GTPase mediated signal transduction (5); negative regulation of small GTPase mediated signal transduction (19)
